# STARD7

Organism: Homo sapiens
Source: miEAA, NPInter precursor

microRNAs (2):
- hsa-mir-3176
- hsa-mir-30c-1
